Set: PMC8563805-41598 2021 858 MOESM2 ESM.xlsx-Supplementary Info 9-Gene List 9 The List Of 23 Peak-Annotated Genes Shared With The PARIS C571A Mutant Vs PARIS Wild Type Comparison ZNF746
Species: Homo sapiens
Database: Enrichr library Rummagene transcription factors
Study: PMC8563805
Set type: gene sets mined from supplementary tables of open-access papers
Resource: https://rummagene.com/

Genes (23):
- SLC17A5 (solute carrier family 17 member 5)
- AKAP1 (A-kinase anchoring protein 1)
- VDAC1 (voltage dependent anion channel 1)
- ELOVL4 (ELOVL fatty acid elongase 4)
- APP (amyloid beta precursor protein)
- SYNCRIP (synaptotagmin binding cytoplasmic RNA interacting protein)
- PELI2 (pellino E3 ubiquitin protein ligase family member 2)
- FNDC1 (fibronectin type III domain containing 1)
- FBXL17 (F-box and leucine rich repeat protein 17)
- ATP1B1 (ATPase Na+/K+ transporting subunit beta 1)
- PPM1A (protein phosphatase, Mg2+/Mn2+ dependent 1A)
- STON2 (stonin 2)
- SLC24A2 (solute carrier family 24 member 2)
- CARM1 (coactivator associated arginine methyltransferase 1)
- OSBPL1A (oxysterol binding protein like 1A)
- PPP1R14B (protein phosphatase 1 regulatory inhibitor subunit 14B)
- APAF1 (apoptotic peptidase activating factor 1)
- RNF11 (ring finger protein 11)
- CERCAM (cerebral endothelial cell adhesion molecule)
- GPCPD1 (glycerophosphocholine phosphodiesterase 1)
- ZNF771 (zinc finger protein 771)
- MAT2A (methionine adenosyltransferase 2A)
- CSAD (cysteine sulfinic acid decarboxylase)
